Organism: Homo sapiens
Source: Orphanet rare diseases and associated genes

Associated genes (1):
- BCL11A (BCL11 transcription factor A): disease-causing germline mutation(s), PMID:27453576

Disease: Hereditary persistence of fetal hemoglobin-intellectual disability syndrome
A rare multiple congenital anomalies/dysmorphic syndrome characterized by global developmental delay, moderate to severe intellectual disability, language delay and asympthomatic persistance of fetal hemoglobin. Joint laxity and microcephaly are commonly observed. Majority of the patients present with variable dysmorphic features (including strabismus, downslanting palpebral fissures, anteverted nose with small nares and full tip, external ear anomalies, thin upper lip and everted lower lip). Behavior problems including anxiety, recurrent hand flapping/biting and attention deficit can also be observed.
Identifier: ORPHA:619233
Parent terms: is a Multiple congenital anomalies/dysmorphic syndrome-intellectual disability; is a Genetic multiple congenital anomalies/dysmorphic syndrome-intellectual disability; is a Rare genetic hematologic disease; is a Rare hematologic disease
